Organism: Homo sapiens
Source: ChEA3 tissue library, innate immunity
Content: genes co-expressed with the factor in samples of this tissue

Co-expressed genes (300):
RHOQP1, AC068134.10, RIMBP2, AC006946.12, AC008746.5, RP11-777F6.3, RP11-49K24.5, KRT72, TAS2R43, DQX1, SMARCE1P5, ZDHHC20P4, POM121L6P, CLK3P2, RP11-263C24.3, ZNF29P, HPR, POM121L14P, AC010086.1, NACAP7, RP11-322D14.1, HLA-Z, RP11-526K21.2, CTD-3233P19.7, HMGN2P30,
EVX1, OR52M1, RP11-70K10.2, OR1S1, CTD-2195M18.2, OR2X1P, MTCO2P3, OR4K17, RP5-892G5.2, OR5D14, ZNF705B, HOXA4, DUX4L16, RP11-760D2.12, SLC25A15P3, AC009945.4, NDUFA5P3, RPS27P22, TRAV18, AC016694.2, C6orf58, IGHV3-11, CIMIP2C, RP11-775L16.1, CYMP,
PHTF1, HMGB1P45, CIAPIN1P, NDUFB4P8, RP11-106D4.3, RNF138P1, AC141272.1, KRTAP5-4, KRT8P3, RP11-562A8.1, FMR1NB, GTF2IP6, TMEM256P2, RPL31P52, FRMD8P1, RP11-280O24.3, RP11-403I13.10, RP11-344P13.3, RP11-430H12.2, OCLM, AC019181.3, C20orf204, RP11-157F20.1, RP11-723O4.3, NFE2L3P1,
RP11-361M10.3, RP11-883G10.1, GTF2IP2, IGLV1-47, DMBT1, FDPSP6, TAS1R3, OFD1P17, DIDO1, ZNF658B, PKHD1, RP11-792A8.3, POU5F1P4, LRRC14B, RP11-173E2.1, CHRNG, RPSAP43, ZNF304, ATP8A2P3, DDX17, SERPINA2, RP11-23J18.1, CTA-351J1.1, ATG9B, SOCS4,
RP11-532F6.2, ANKRD34A, CAPN13, CCDC39, NR2C2, TMX3, SETP3, ZC3H11A, PRDM9, RP11-486M3.3, WDR82, TMEM25, SPIN3, SNRNP200, ATP2C2, RANBP6, DCAF17, RPL35AP21, IREB2, FAM185BP, DUX4L46, COQ10A, ZNF24, LONP2, HIPK1,
CILK1, C2CD5, IPO8, GPR135, MTM1, MARF1, TSTD2, AC093838.4, FOXS1, ZNF154, EIF4G2, GABPA, KRT73, ALOX12P2, TM4SF18, ASXL1, ZNF12, PLEKHA8, PAIP2B, PUM2, DDX42, TTC14, NUP62CL, PPIAP20, ZIK1,
USP34, DNAJB14, RP11-134K13.2, RALGAPB, SF3B1, SS18, ALG10B, FDPSP3, ATXN7L3B, ZNF23, CPNE5, TOPBP1, SLC35E2B, ZNF689, DCAF1, CT476828.21, CT476828.5, RP11-544A12.5, ZNF586, PCDHA10, ZRANB2, MTNAP1, ANKRD12, CNOT6, MYOT,
ZWILCH, CTD-2062A1.2, PPP4R3B, CREBZF, WDR87, GTF2I, SLC7A6OS, HM190170.1, LRBA, TIA1, ARHGAP19, GLI1, XPO1, MBTD1, RNGTT, CHAMP1, BTAF1, ZBTB33, MOB1B, RNF38, GOLGA1, IGKV3-15, KCNJ10, EIF4ENIF1, ZNF217,
CEP57, ZSCAN29, SMARCA2, MDN1, MYSM1, TAF2, PRP4K, MOSMO, DMTF1, MFAP3, PDC, ACTR2, HMGB3P20, CTCF, TRRAP, CELF1, DGCR8, PCNT, TUBGCP3, TAF1, CCDC14, FBXW2, ZNF33A, ZNF783, ZNF740,
OBI1, ZDHHC17, CSDE1, TUBGCP5, VPS13A, BDP1, ASLP1, PAK2, TMEM14EP, SLC25A15, LA16C-17H1.3, HP1BP3, ENTPD4, AKAP11, L3MBTL3, TCF20, IMPACT, PLSCR2, ITPRID2, G3BP2, PAPOLA, RAB11FIP2, TASOR, PPP3CB, KBTBD7,
ZKSCAN3, TUBGCP6, TULP3, ANKRD17, JRKL, CASP8AP2, KIAA0753, SENP1, PARG, TNKS2, QSER1, CDK19, EPM2AIP1, ZNF655, WDR89, AZIN1, HNRNPR, RPL24P7, ZNF449, MED14, ZNF146, PHF2, CLRN1, SRSF1, TAOK1,
PCGF6, RALGPS2, KPNB1, TRIM44, PRDM10, IGHV4-31, ZNF461, SMARCAD1, CRYBG3, CHST14, TBCEL, KDM3B, SOS2, HNRNPU, SMC5, TMSB15B, TM9SF3, KLHL9, PHC3, DDX53, RP4-809F4.1, PANK3, HNRNPA3, LPGAT1, RBL2

Transcription factor: ZBTB26 (zinc finger and BTB domain containing 26)
